Organism: Homo sapiens
Source: Harmonizome dataset GO Biological Process Annotations 2023
Set type: biological process
Association: gene-biological process associations from curated gene annotations
Measurement: association by literature curation

Genes (8):
- FYN (FYN proto-oncogene, Src family tyrosine kinase)
- IGF1R (insulin like growth factor 1 receptor)
- INSR (insulin receptor)
- ITGA3 (integrin subunit alpha 3)
- MTMR2 (myotubularin related protein 2)
- PICK1 (protein interacting with PRKCA 1)
- PRNP (prion protein (Kanno blood group))
- TREM2 (triggering receptor expressed on myeloid cells 2)

Gene list: dendritic spine maintenance
The organization process that preserves a dendritic spine in a stable functional or structural state. A dendritic spine is a specialized protrusion from a neuronal dendrite and is involved in synaptic transmission. (Gene Ontology, GO_0097062)
Link: http://amigo.geneontology.org/amigo/term/GO_0097062
